# P2RX5

Organism: Homo sapiens
Source: miEAA, miRTarBase mature

microRNAs (3):
- hsa-miR-98-5p
- hsa-miR-381-3p
- hsa-miR-219a-5p
